Gene set: perinuclear region of cytoplasm (GO:0048471)
Species: Saccharomyces cerevisiae
Database: YeastEnrichr library GO Cellular Component 2018
Set type: genes annotated to a Gene Ontology cellular component

Genes (13):
UPC2, BTN2, ATG39, ECM22, AIM14, NGR1, ICE2, YDJ1, OSH3, HYP2, LRO1, DPL1, MGS1
